Organism: Homo sapiens
Source: Enrichr library Rummagene signatures
Set type: gene sets mined from supplementary tables of open-access papers
Resource: https://rummagene.com/

Labelled up (63):
BAD, RAP1A, EIF4A2, SDHD, SLCO1B3, CPD, SCOC, MBIP, CAMLG, H2AC4, THAP1, ATP6AP2, PRDX3, MAPK3, MICB, CLDN15, ZFAND6, AK6, RABAC1, COX6A1, PMAIP1, PHPT1, H2AC8, LAMTOR5, PERP,
IMPA1, SUCLG2, ATP6V1G1, CIB1, LYPLA1, TSPAN13, PDK4, ARL6IP5, LAMTOR3, MICA, CDK7, ANG, PPP1CB, TSTD1, SELENOW, YPEL3, S100A6, BST2, GPX4, TMCC3, ERG28, VPS28, LMAN1, DPM3, SLCO1B7,
IER3IP1, CARHSP1, FXYD3, BSG, SERF2, GUK1, SMIM22, TMEM256, CD164, HSD17B12, H1-2, S100A14, SLCO1B1

Gene list: PMC7553275-ppat.1008851.s008.xlsx-UP Ehec Genes overlap-Unique To Ileum
Study: PMC7553275
